Organism: Bos taurus
Source: Gene Ontology annotations
Aspect: biological process
Evidence codes: IBA biological aspect of ancestor; IEA electronic annotation

Genes annotated directly (3):
- KCNQ1 (potassium voltage-gated channel subfamily Q member 1): involved in, IEA
- PAFAH1B1 (platelet activating factor acetylhydrolase 1b regulatory subunit 1): involved in, IEA
- SLC4A7 (solute carrier family 4 member 7): involved in, IBA

Further genes annotated to more specific terms (5):
PLS1, WHRN, TPRN, SOD1, MYO3B

GO term: auditory receptor cell development
The process whose specific outcome is the progression of an auditory receptor cell over time, from its formation to the mature structure. Cell development does not include the steps involved in committing a cell to a specific fate.
Identifier: GO:0060117
Synonyms: auditory hair cell development
Parent terms: is a inner ear receptor cell development; part of inner ear auditory receptor cell differentiation
Child terms with annotated genes: auditory receptor cell morphogenesis (5)
